# WX-554

Organism: Homo sapiens
Source: DGIdb

Targets (7):
- MAP2K7 (mitogen-activated protein kinase kinase 7): TdgClinicalTrial
- MAP2K6 (mitogen-activated protein kinase kinase 6): TdgClinicalTrial
- MAP2K4 (mitogen-activated protein kinase kinase 4): TdgClinicalTrial
- MAP2K2 (mitogen-activated protein kinase kinase 2): inhibitor; ChEMBL, TdgClinicalTrial
- MAP2K1 (mitogen-activated protein kinase kinase 1): inhibitor; ChEMBL, TdgClinicalTrial
- MAP2K3 (mitogen-activated protein kinase kinase 3): TdgClinicalTrial
- MAP2K5 (mitogen-activated protein kinase kinase 5): TdgClinicalTrial
